Relations of Homo sapiens VAMP8 in MSigDB transcription factor motif sets, through Pathway Commons

VAMP8 has its expression controlled by ETS2; ETV7; FOXF2; GABPA; GABPB2; IL10; IRF1; LHX3; MAZ; REPIN1; TGIF1; VSX1; ZEB1.